# adult fruitless dMS2 neuron

Organism: Drosophila melanogaster
Source: Alliance of Genome Resources curated wild-type expression

Adult fruitless neuron with its cell body in the dorsal mesothoracic neuromere (Yu et a., 2010). It enters the neuropil in the dorsal anterior mesothoracic neuromere, then projects ventromedially and turns back dorsally (Yu et al., 2010). Dendritic arbors are found dorsally while the axonal arbors are found ventrally (Yu et al., 2010). It is cholinergic (Lillvis et al., 2024). There are approximately 18 of these cells per organism (Lillvis et al., 2024).

Genes expressed here (1):
- fru (fruitless): (adult stage, in situ reporter) PMID:38295797

Identifier: FBbt:00111095
Synonyms: fru-dMS2
Parent terms: is a mesothoracic neuron; is a fruitless expressing neuron; is a adult VNC neuron
